PD233286
Homo sapiens, Probes & Drugs

Targets (6):
- FTL (ferritin light chain): biochemical pActivity 4.45
- HSD17B10 (hydroxysteroid 17-beta dehydrogenase 10): biochemical pActivity 4.8
- KMT2A (lysine methyltransferase 2A): biochemical pActivity 5.4
- MAPT (microtubule associated protein tau): biochemical pActivity 4.72
- MEN1 (menin 1): biochemical pActivity 5.4
- RORC (RAR related orphan receptor C): biochemical pActivity 6.95
